# Phenobarbital embryopathy

Organism: Homo sapiens
Source: Enrichr library Rare Diseases AutoRIF Gene Lists
Set type: genes associated with a disease
Resource: https://amp.pharm.mssm.edu/geneshot/

Genes (23):
- ABCB11 (ATP binding cassette subfamily B member 11)
- ABCB4 (ATP binding cassette subfamily B member 4)
- ABO (ABO, alpha 1-3-N-acetylgalactosaminyltransferase and alpha 1-3-galactosyltransferase)
- ALDH7A1 (aldehyde dehydrogenase 7 family member A1)
- ATP8B1 (ATPase phospholipid transporting 8B1)
- CASP3 (caspase 3)
- CYP1A1 (cytochrome P450 family 1 subfamily A member 1)
- DDT (D-dopachrome tautomerase)
- FH (fumarate hydratase)
- G6PD (glucose-6-phosphate dehydrogenase)
- GAL (galanin and GMAP prepropeptide)
- GAN (gigaxonin)
- GLUD1 (glutamate dehydrogenase 1)
- ITCH (itchy E3 ubiquitin protein ligase)
- MAL (mal, T cell differentiation protein (MAL blood group))
- NAV1 (neuron navigator 1)
- PIP (prolactin induced protein)
- PLA2G4A (phospholipase A2 group IVA)
- POLK (DNA polymerase kappa)
- POMC (proopiomelanocortin)
- RHD (Rh blood group D antigen)
- RHO (rhodopsin)
- SCN2A (sodium voltage-gated channel alpha subunit 2)
